Organism: Homo sapiens
Source: Harmonizome dataset HMDB Metabolites of Enzymes
Set type: metabolite
Association: protein-metabolite associations by manual literature curation
Measurement: association by literature curation

Genes (34):
PNLIPRP2, PNPLA4, APOA5, CEL, MOGAT3, APOB, MTTP, CPT1B, DGAT2, PNPLA3, CETP, PNLIPRP1, P4HB, LIPE, LIPF, MGLL, CPT2, LIPC, LIPA, LPL, CES1, MOGAT2, LIPG, APOA4, SLC27A1,
DGAT1, APOA1, PLB1, MOGAT1, APOC3, PNLIP, CPT1A, CD36, APOE

Gene list: TG(14:0/20:5(5Z,8Z,11Z,14Z,17Z)/18:1(11Z))
Link: http://www.hmdb.ca/metabolites/HMDB42850
